ZNF454 (zinc finger protein 454)
Homo sapiens, ChEA3 tissue library, upper GI

Content: genes co-expressed with the factor in samples of this tissue

Co-expressed genes (300):
SLC9C2, SLC25A31, RP11-109L13.1, AC104076.2, RP11-569A2.2, AC133965.1, RPL7AP10, GCNT2, OR7E101P, SFTPD, OR8B5P, RP11-524O24.2, ERG28, GNRH1, CTC-512J14.5, RPSAP26, RP11-474G23.1, ZDHHC23, RPL21P2, CNBD2, PHC1, RPSAP15, PRR22, ARPIN, RP11-771F20.1,
ZBTB21, CCNG1, RP5-988G15.1, HSPB1P2, RP11-346D6.4, HS2ST1, ZDHHC11B, SLAIN2, INO80B-WBP1, NAXD, IFT27, VASH1, PI4K2B, AC009413.2, RP11-235E17.2, SLC18A2, RHOU, ZNF648, CORO2A, METTL26, UGT8, RP11-340I6.4, RP11-574M7.1, RRN3, HNRNPH2,
RPL8P2, RP11-163E9.1, TRMT61B, KRTCAP3, RP11-64D22.1, RP11-478C6.2, G6PC2, RP11-364L4.1, ATP6V1C2, SPDYE8, CA8, UBTD2, ZFAND1, RAB33A, C1GALT1, RPL17P33, GPER1, SIGLEC16, ZCWPW1, CLCN5, RP11-544M22.13, RPSAP61, PRPF3, PEX2, TMEM143,
SERINC5, TSGA13, MRPL11, SIRAL1, JADE3, TLL1, NANOGNB, HSD17B4, SLC44A3, ICAM4, CTD-2568A17.1, SNTG2, CCDC150, PDE7A, ELOVL7, ADPRS, KIAA0753, NDUFA10, ALDH6A1, RPS6P16, MRPL16, STAMBP, RP1, ENDOD1, SOX2,
TEX264, NANS, MTNAP1, CACNA1F, MTA3, RP11-744K17.8, AC005086.3, RP11-460N11.2, PFN1P6, AOC2, RAPGEF2, SYAP1, CTD-3105H18.14, ZNF275, MSS51, DAZAP1, LAGE3, RPL18P13, NBDY, LIN7C, SYNJ1, MAGI1, RP11-26H16.1, VMAC, RP11-365F18.3,
AGR3, MRPL3, MED25, PDGFRL, SMCO4, EXPH5, ZNF138, PNPLA1, SSX1, RPL21P135, TIAL1, ALG1, RP3-342P20.2, ATP6V1G1P7, RPL12P12, DNAJB7, ZNF614, SOAT1, ZNF318, CCDC126, ZNF326, RPS19BP1, TMED1, ETV4, MAT1A,
NAALAD2, MRPL32, AGBL4, RTBDN, LIX1L, JPH3, ELP3, SLC25A36, PRXL2C, SPDYE10, RPSAP19, COQ8A, IRGM, NAT16, CYP1A2, H3-5, RFC1, RP11-1023L17.2, ST8SIA5, ZC3H6, PFDN1, SREK1, PTRHD1, ODAD2, VWA7,
PSENEN, AC016894.1, ZKSCAN1, SFXN1, STYXL1, ACOXL, ID1, DHX40, CYP39A1, MDFIC, GLYAT, UQCRH, OR7E38P, EBP, MTND4LP5, PPFIBP2, TPTE2P2, SON, MKRN2OS, ZNF33B, RP6-218J18.2, ARMC3, RP11-364B14.3, TFEB, ZSWIM5,
RP6-159A1.2, LDLRAD1, CHIC1, ANKRD26P3, TRIML2, RNF149, CATSPERQ, VWDE, RHBG, POLE4, MTFMT, MLH1, CHURC1-FNTB, GUSB, OSGIN2, GSDMA, PIGS, CNIH4, SDR42E2, DTWD2, LRRC56, CFAP47, TPRG1L, BCRP2, FXYD3,
ACTL6B, YEATS2, BBC3, POMGNT1, PDIA5, H2AC12, NLRP11, CFAP91, AADAC, ANKRD66, DNAH7, ANKRD36BP2, FMC1, MASP2, NRIP1, ERICH1, RBX1, SNX14, ERV3-1, TMEM179B, HLTF, TMEM174, RIPOR1, TM9SF1, UFC1,
AC012314.1, AC012314.2, AC012314.3, AC012314.4, AC012314.5, AC012314.6, PRELID2, GAPDHP64, RP11-112N23.1, RTL8A, NME5, HSPE1P25, NR4A2, ADGB, ZNF859P, NPM1P52, RP11-766F14.2, ZNF514, XKR4, CIB4, KCNA3, RP11-481N16.1, LCN12, ARRDC3, YKT6,
TMEM190, RP11-175P19.2, DYNC2H1, RSPH10B, LRRIQ1, EFHC1, PATE4, PATZ1, RP11-21M7.2, TMEM231, FUNDC1, CCNF, TADA3, HIKESHI, LCN15, PNRC2, RPL7P23, RP11-366L18.1, KATNBL1P6, PAFAH1B2, LEP, ZNF506, WEE1, PLA2G2C, MINDY4
